Organism: Mus musculus
Source: miEAA, miRPathDB GO Biological process mature

microRNAs (5):
mmu-miR-100-3p, mmu-miR-128-3p, mmu-miR-186-5p, mmu-miR-203-3p, mmu-miR-7085-3p

microRNA set: mRNA splice site selection
